Organism: Mus musculus
Source: Rat Genome Database disease ontology annotations
Further genes annotated only to more specific terms: 390
Evidence codes: IEP expression pattern; IMP mutant phenotype; ISO sequence orthology

Genes annotated directly (32):
- Nr5a2 (nuclear receptor subfamily 5, group A, member 2): ISO from CTD PMID:29515023
- Ppara (peroxisome proliferator activated receptor alpha): ISO from CTD PMID:16168052
- Dnah11 (dynein, axonemal, heavy chain 11): ISO from CTD PMID:19060911
- Pex11a (peroxisomal biogenesis factor 11 alpha): ISO from CTD PMID:30585412
- Mir222 (microRNA 222): ISO from CTD PMID:34862716
- Isl1 (ISL1 transcription factor, LIM/homeodomain): treatment, IMP PMID:32277945; ISO PMID:32277945
- Vnn1 (vanin 1): ISO from CTD PMID:17873875
- Nadsyn1 (NAD synthetase 1): susceptibility, ISO PMID:24073860
- Pltp (phospholipid transfer protein): ISO from CTD PMID:17952847
- Atp7b (ATPase, copper transporting, beta polypeptide): ISO from CTD PMID:17303181
- Nectin2 (nectin cell adhesion molecule 2): ISO from CTD PMID:29670124
- Pparg (peroxisome proliferator activated receptor gamma): ISO from CTD PMID:16168052
- Rara (retinoic acid receptor, alpha): ISO from CTD PMID:32929351
- Apoe (apolipoprotein E): ISO from ClinVar; ISO from CTD PMID:25037058
- Bcl3 (B cell leukemia/lymphoma 3): ISO from CTD PMID:29670124
- Apob (apolipoprotein B): ISO from CTD PMID:18230960
- Ldlr (low density lipoprotein receptor): ISO from ClinVar PMID:10066037; ISO from CTD PMID:20530721; ISO PMID:27378433; 1 more
- Pml (promyelocytic leukemia): ISO from CTD PMID:32929351
- Tomm40 (translocase of outer mitochondrial membrane 40): ISO from CTD PMID:29670124
- Hp (haptoglobin): ISO from CTD PMID:16597321
- Tlr2 (toll-like receptor 2): ISO PMID:23295061
- Neil1 (nei endonuclease VIII-like 1 (E. coli)): ISO from CTD PMID:16446448
- Lpl (lipoprotein lipase): ISO from CTD PMID:17952847
- Lepr (leptin receptor): ISO from CTD PMID:20567778; ISO PMID:26537785
- Ahr (aryl-hydrocarbon receptor): ISO from CTD PMID:21890736
- Abcg5 (ATP binding cassette subfamily G member 5): ISO from CTD PMID:19060911
- Rbp4 (retinol binding protein 4, plasma): disease progression, ISO PMID:22426023
- Klf14 (Kruppel-like transcription factor 14): ISO from CTD PMID:29632379
- Maco1 (macoilin 1): ISO from CTD PMID:19060911
- Cyp2c38 (cytochrome P450, family 2, subfamily c, polypeptide 38): treatment, ISO PMID:36601065
- Lep (leptin): IEP PMID:29089335
- Angptl4 (angiopoietin-like 4): ISO from CTD PMID:17322881

Disease: Dyslipidemias
Abnormalities in the serum levels of LIPIDS, including overproduction or deficiency. Abnormal serum lipid profiles may include high total CHOLESTEROL, high TRIGLYCERIDES, low HIGH DENSITY LIPOPROTEIN CHOLESTEROL, and elevated LOW DENSITY LIPOPROTEIN CHOLESTEROL.
Identifier: DOID:9003370
Synonyms: Dyslipidemia; Dyslipoproteinemia; Dyslipoproteinemias
Parent terms: is a lipid metabolism disorder
Child terms with annotated genes: hypocholesteremia (3); familial hyperlipidemia (399); hypolipoproteinemia (14); Smith-Lemli-Opitz syndrome (4); sea-blue histiocytosis (1); Dysbetalipoproteinemia due to Defect in Apolipoprotein E-d (1)
